positive regulation of B cell tolerance induction
Homo sapiens, Gene Ontology annotations

Any process that activates or increases the frequency, rate, or extent of B cell tolerance induction.

Identifier: GO:0002663
Synonyms: positive regulation of B lymphocyte tolerance induction; positive regulation of B-cell tolerance induction; positive regulation of B-lymphocyte tolerance induction; up regulation of B cell tolerance induction; up-regulation of B cell tolerance induction; upregulation of B cell tolerance induction
Parent terms: is a positive regulation of tolerance induction; is a regulation of B cell tolerance induction
Regulates: positively regulates B cell tolerance induction
Child terms with annotated genes: positive regulation of central B cell tolerance induction (1)
Aspect: biological process
Evidence codes: ISS sequence or structural similarity

Genes annotated directly (1):
- TGFBR2 (transforming growth factor beta receptor 2): involved in, ISS

Further genes annotated to more specific terms (1):
- FOXJ1 (forkhead box J1)
